Organism: Homo sapiens
Source: Gene Ontology annotations
Aspect: biological process
Evidence codes: IEA electronic annotation; IMP mutant phenotype

Genes annotated directly (3):
- RAB38 (RAB38, member RAS oncogene family): involved in, IEA
- CAPN2 (calpain 2): involved in, IEA
- ACSL3 (acyl-CoA synthetase long chain family member 3): involved in, IMP PMID:18003621

GO term: positive regulation of phosphatidylcholine biosynthetic process
Any process that activates or increases the frequency, rate or extent of phosphatidylcholine biosynthetic process.
Identifier: GO:2001247
Synonyms: positive regulation of phosphatidylcholine anabolism; positive regulation of phosphatidylcholine biosynthesis; positive regulation of phosphatidylcholine formation; positive regulation of phosphatidylcholine synthesis
Parent terms: is a positive regulation of phospholipid biosynthetic process; is a regulation of phosphatidylcholine biosynthetic process
Regulates: positively regulates phosphatidylcholine biosynthetic process
